Organism: Mus musculus
Source: miEAA, GO Annotations indirect mature

microRNAs (1):
- mmu-miR-425-5p

microRNA set: regulation of protein serine/threonine phosphatase activity (GO:0080163)
